Organism: Mus musculus
Source: Gene Ontology annotations
Aspect: molecular function
Evidence codes: IBA biological aspect of ancestor; IEA electronic annotation; IPI physical interaction; ISO sequence orthology; ISS sequence or structural similarity

Genes annotated directly (14):
- Pagr1a (PAXIP1 associated glutamate rich protein 1A): enables, IBA; ISO
- Dcaf1 (DDB1 and CUL4 associated factor 1): enables, IBA; IEA; ISO
- Tacc1 (transforming, acidic coiled-coil containing protein 1): enables, ISS; ISO
- Zfp366 (zinc finger protein 366): enables, IBA; IEA; ISO
- Nrip1: enables, IBA; ISO; IEA
- Nsd1 (nuclear receptor-binding SET-domain protein 1): enables, IPI with UniProtKB:P03372 PMID:9628876
- Isl1 (ISL1 transcription factor, LIM/homeodomain): enables, ISO; IEA
- Ppid (peptidylprolyl isomerase D (cyclophilin D)): enables, ISS
- Foxl2 (forkhead box L2): enables, IPI with Esr1 PMID:19797124; IPI with Esr1 PMID:20005806
- Srarp (steroid receptor associated and regulated protein): enables, IBA; ISO
- Pcna (proliferating cell nuclear antigen): enables, ISO; IEA
- Prmt2 (protein arginine N-methyltransferase 2): enables, ISS; ISO
- Dnaaf4 (dynein axonemal assembly factor 4): enables, ISS; IBA; ISO; IEA
- Ncoa1: enables, ISO; IEA

Genes annotated directly: enables, IEA; ISO (14):
- Mms19 (MMS19 cytosolic iron-sulfur assembly component)
- Arid5a (AT-rich interaction domain 5A)
- Med1 (mediator complex subunit 1)
- Wipi1 (WD repeat domain, phosphoinositide interacting 1)
- Ccdc62 (coiled-coil domain containing 62)
- Dcaf13 (DDB1 and CUL4 associated factor 13)
- Taf10 (TATA-box binding protein associated factor 10)
- Padi2 (peptidyl arginine deiminase, type II)
- Wbp2 (WW domain binding protein 2)
- Ppargc1b (peroxisome proliferative activated receptor, gamma, coactivator 1 beta)
- Esr1
- Ctnnb1 (catenin beta 1)
- Lats1 (large tumor suppressor)
- Strn (striatin, calmodulin binding protein)

Genes annotated directly: enables, ISO (19):
Dnmt1, Ppargc1a, Rnf4, Ncoa6, Ncor1, Pik3r1, Pias2, Fus, Pparg, Lcor, Grm1, Hsd17b10, Lef1, Psmc3ip, Src, Ncoa3, Parp1, Arrb1, Ncoa2

Genes annotated directly: enables, ISS; IEA; ISO (4):
Trip4 Ddx54 Nkx3-1 Cnot1

GO term: nuclear estrogen receptor binding
Binding to a nuclear estrogen receptor.
Identifier: GO:0030331
Parent terms: is a nuclear receptor binding
